Gene list: MP_ABNORMAL_PROSTAGLANDIN_LEVEL
Species: Mus musculus
Database: MSigDB 2026.2.Mm, Mammalian Phenotype Ontology
Description: anomaly in the amount in the body of any of a class of mediators with effects of vasodilation, vasoconstriction, and smooth muscle stimulation
Exact source: MP:0009811

Members (26):
- Abcc4 (ATP-binding cassette, sub-family C member 4)
- Acsl4 (acyl-CoA synthetase long-chain family member 4)
- Alox5 (arachidonate 5-lipoxygenase)
- Alox5ap (arachidonate 5-lipoxygenase activating protein)
- Apc (APC, WNT signaling pathway regulator)
- Apoe (apolipoprotein E)
- Cysltr2 (cysteinyl leukotriene receptor 2)
- Dusp1 (dual specificity phosphatase 1)
- Fads1 (fatty acid desaturase 1)
- Fads2 (fatty acid desaturase 2)
- Hpgd (hydroxyprostaglandin dehydrogenase 15 (NAD))
- Lepr (leptin receptor)
- Lpar3 (lysophosphatidic acid receptor 3)
- Mmp9 (matrix metallopeptidase 9)
- Nos3 (nitric oxide synthase 3, endothelial cell)
- Pla2g10 (phospholipase A2, group X)
- Ptgdr2 (prostaglandin D2 receptor 2)
- Ptger4 (prostaglandin E receptor 4 (subtype EP4))
- Ptges (prostaglandin E synthase)
- Ptges3 (prostaglandin E synthase 3)
- Ptgir (prostaglandin I receptor (IP))
- Ptgis (prostaglandin I2 (prostacyclin) synthase)
- Ptgs1 (prostaglandin-endoperoxide synthase 1)
- Ptgs2 (prostaglandin-endoperoxide synthase 2)
- Slco2a1 (solute carrier organic anion transporter family, member 2a1)
- Xpa (xeroderma pigmentosum, complementation group A)
